B cell receptor signaling pathway (GO:0050853)
Homo sapiens, miEAA, GO Annotations indirect mature

microRNAs (631):
hsa-miR-184, hsa-miR-3973, hsa-miR-3157-5p, hsa-miR-3689b-3p, hsa-miR-3182, hsa-miR-6756-3p, hsa-miR-450a-1-3p, hsa-miR-8060, hsa-miR-2117, hsa-miR-451b, hsa-miR-4464, hsa-miR-2115-5p, hsa-miR-373-5p, hsa-miR-181d-5p, hsa-miR-153-3p, hsa-miR-18a-3p, hsa-miR-136-5p, hsa-miR-7157-5p, hsa-miR-186-5p, hsa-miR-6499-5p, hsa-miR-7853-5p, hsa-miR-5590-5p, hsa-miR-1277-5p, hsa-miR-5088-3p, hsa-miR-34a-3p,
hsa-miR-375-3p, hsa-miR-4748, hsa-miR-5000-3p, hsa-miR-4539, hsa-miR-6780a-3p, hsa-miR-4279, hsa-miR-4789-5p, hsa-miR-9-5p, hsa-miR-644a, hsa-miR-143-3p, hsa-miR-498-5p, hsa-miR-3202, hsa-miR-19a-5p, hsa-miR-548am-3p, hsa-miR-6086, hsa-miR-4643, hsa-miR-4498, hsa-miR-892c-5p, hsa-miR-8089, hsa-miR-6809-3p, hsa-miR-6499-3p, hsa-miR-1908-5p, hsa-miR-3682-5p, hsa-miR-25-5p, hsa-miR-1294,
hsa-miR-150-5p, hsa-miR-503-5p, hsa-miR-496, hsa-miR-20b-3p, hsa-miR-142-5p, hsa-let-7a-5p, hsa-miR-6799-5p, hsa-miR-4281, hsa-miR-561-5p, hsa-miR-6884-5p, hsa-miR-181b-3p, hsa-miR-7-5p, hsa-miR-6761-5p, hsa-miR-544b, hsa-miR-6726-3p, hsa-miR-1234-3p, hsa-miR-3941, hsa-miR-205-5p, hsa-miR-4303, hsa-miR-23a-5p, hsa-miR-4432, hsa-miR-488-5p, hsa-miR-16-1-3p, hsa-miR-190b-5p, hsa-miR-4776-3p,
hsa-miR-4778-3p, hsa-miR-6858-3p, hsa-miR-525-5p, hsa-miR-6074, hsa-miR-4500, hsa-miR-6088, hsa-miR-223-3p, hsa-miR-3613-3p, hsa-miR-617, hsa-miR-4802-3p, hsa-miR-15b-5p, hsa-miR-8053, hsa-miR-4524a-5p, hsa-miR-574-5p, hsa-miR-6769b-3p, hsa-miR-33a-5p, hsa-miR-7157-3p, hsa-miR-548ae-3p, hsa-miR-4793-3p, hsa-miR-7152-3p, hsa-miR-124-5p, hsa-miR-195-5p, hsa-miR-499a-5p, hsa-miR-106a-5p, hsa-miR-194-3p,
hsa-miR-18a-5p, hsa-miR-6789-3p, hsa-miR-135a-5p, hsa-miR-6511b-3p, hsa-miR-16-5p, hsa-miR-655-5p, hsa-miR-22-5p, hsa-miR-1249-5p, hsa-miR-4458, hsa-miR-7706, hsa-miR-4436a, hsa-miR-548j-3p, hsa-miR-4721, hsa-miR-216b-3p, hsa-miR-3616-3p, hsa-miR-3199, hsa-miR-101-3p, hsa-miR-1224-3p, hsa-miR-5685, hsa-miR-6783-3p, hsa-miR-4251, hsa-miR-96-5p, hsa-miR-30b-3p, hsa-miR-125b-2-3p, hsa-miR-3616-5p,
hsa-miR-3664-3p, hsa-miR-1284, hsa-miR-4512, hsa-miR-1288-5p, hsa-miR-7160-5p, hsa-miR-5683, hsa-miR-6779-3p, hsa-miR-520h, hsa-miR-7152-5p, hsa-miR-4483, hsa-miR-6853-3p, hsa-miR-6747-5p, hsa-miR-126-3p, hsa-miR-139-3p, hsa-miR-5089-3p, hsa-miR-548t-3p, hsa-miR-300, hsa-miR-6883-3p, hsa-miR-30c-1-3p, hsa-miR-1343-3p, hsa-miR-218-1-3p, hsa-miR-5196-3p, hsa-miR-106b-5p, hsa-miR-6812-5p, hsa-miR-425-5p,
hsa-miR-6807-5p, hsa-miR-608, hsa-miR-4768-3p, hsa-miR-3609, hsa-miR-148a-5p, hsa-miR-6732-3p, hsa-miR-6766-5p, hsa-miR-424-5p, hsa-miR-93-5p, hsa-miR-5190, hsa-miR-92a-3p, hsa-miR-4667-3p, hsa-miR-520a-5p, hsa-miR-1825, hsa-miR-371b-5p, hsa-miR-3130-3p, hsa-miR-6846-3p, hsa-miR-4292, hsa-miR-4290, hsa-miR-148a-3p, hsa-miR-7844-5p, hsa-miR-658, hsa-miR-6791-5p, hsa-miR-214-3p, hsa-miR-1913,
hsa-miR-3691-3p, hsa-miR-4659a-5p, hsa-miR-214-5p, hsa-miR-99b-3p, hsa-miR-6828-5p, hsa-miR-6876-5p, hsa-miR-34b-3p, hsa-miR-6083, hsa-miR-6881-3p, hsa-miR-6859-3p, hsa-miR-451a, hsa-miR-372-5p, hsa-miR-5590-3p, hsa-miR-5011-5p, hsa-miR-363-3p, hsa-miR-203a-5p, hsa-miR-3190-3p, hsa-miR-548x-3p, hsa-miR-5193, hsa-miR-8485, hsa-miR-4310, hsa-miR-615-3p, hsa-miR-4700-5p, hsa-miR-6865-3p, hsa-miR-6886-3p,
hsa-miR-4751, hsa-miR-548ai, hsa-miR-6851-5p, hsa-miR-3127-5p, hsa-miR-4269, hsa-miR-4436b-5p, hsa-miR-433-3p, hsa-miR-1208, hsa-miR-4457, hsa-miR-6737-5p, hsa-miR-647, hsa-miR-515-5p, hsa-miR-20b-5p, hsa-miR-122b-3p, hsa-miR-4329, hsa-miR-4651, hsa-miR-4435, hsa-miR-30c-2-3p, hsa-miR-485-5p, hsa-miR-4273, hsa-miR-575, hsa-miR-4287, hsa-miR-762, hsa-miR-125a-5p, hsa-miR-6734-3p,
hsa-miR-6819-5p, hsa-miR-877-3p, hsa-miR-4733-3p, hsa-miR-3179, hsa-miR-6875-5p, hsa-miR-603, hsa-miR-6814-5p, hsa-miR-140-3p, hsa-miR-1537-5p, hsa-miR-6748-3p, hsa-miR-4309, hsa-miR-4770, hsa-miR-494-3p, hsa-miR-211-5p, hsa-miR-519d-3p, hsa-miR-196a-3p, hsa-miR-4433a-3p, hsa-miR-6875-3p, hsa-miR-4634, hsa-miR-4667-5p, hsa-miR-6749-3p, hsa-miR-6837-5p, hsa-miR-6771-5p, hsa-miR-377-3p, hsa-miR-376c-3p,
hsa-miR-660-3p, hsa-miR-3960, hsa-miR-3925-3p, hsa-miR-6084, hsa-let-7d-5p, hsa-miR-642a-3p, hsa-miR-3065-3p, hsa-miR-6780a-5p, hsa-miR-7113-3p, hsa-miR-548ag, hsa-miR-4710, hsa-miR-6842-3p, hsa-miR-4697-3p, hsa-miR-4482-3p, hsa-miR-6845-3p, hsa-miR-766-3p, hsa-miR-3689a-3p, hsa-miR-1293, hsa-miR-548ah-3p, hsa-miR-30e-3p, hsa-miR-6785-5p, hsa-miR-4717-3p, hsa-miR-6078, hsa-miR-3133, hsa-miR-4659b-5p,
hsa-miR-497-5p, hsa-miR-6079, hsa-miR-548aj-3p, hsa-miR-1468-5p, hsa-miR-6124, hsa-miR-129-5p, hsa-miR-522-3p, hsa-miR-6745, hsa-miR-3622b-5p, hsa-miR-33b-5p, hsa-miR-107, hsa-miR-147a, hsa-miR-4478, hsa-miR-26a-1-3p, hsa-miR-499a-3p, hsa-miR-4653-3p, hsa-miR-3978, hsa-miR-7847-3p, hsa-miR-383-5p, hsa-miR-4450, hsa-miR-1180-5p, hsa-miR-890, hsa-miR-202-3p, hsa-miR-6880-5p, hsa-miR-5693,
hsa-miR-383-3p, hsa-miR-30d-3p, hsa-miR-25-3p, hsa-miR-6717-5p, hsa-miR-20a-5p, hsa-miR-181c-5p, hsa-miR-4452, hsa-miR-4524b-5p, hsa-miR-103a-3p, hsa-miR-573, hsa-miR-1261, hsa-miR-4445-5p, hsa-miR-124-3p, hsa-miR-6756-5p, hsa-miR-4678, hsa-miR-27a-5p, hsa-miR-30b-5p, hsa-miR-4680-5p, hsa-miR-513b-5p, hsa-miR-7111-3p, hsa-miR-6779-5p, hsa-miR-6890-5p, hsa-miR-3194-5p, hsa-miR-3127-3p, hsa-miR-192-5p,
hsa-miR-190a-3p, hsa-miR-5587-3p, hsa-miR-4766-5p, hsa-miR-4722-3p, hsa-miR-887-5p, hsa-miR-19b-1-5p, hsa-miR-200b-3p, hsa-miR-6787-5p, hsa-miR-582-5p, hsa-miR-3692-3p, hsa-miR-29a-3p, hsa-miR-204-5p, hsa-miR-6798-5p, hsa-miR-486-3p, hsa-miR-193b-3p, hsa-miR-3913-5p, hsa-miR-4676-5p, hsa-miR-135b-5p, hsa-miR-7154-5p, hsa-miR-4308, hsa-miR-671-5p, hsa-miR-6787-3p, hsa-miR-3912-5p, hsa-miR-2116-5p, hsa-miR-4708-5p,
hsa-miR-4252, hsa-miR-939-3p, hsa-miR-335-5p, hsa-miR-381-3p, hsa-miR-378g, hsa-miR-4508, hsa-miR-542-3p, hsa-miR-4645-5p, hsa-miR-34a-5p, hsa-miR-4690-3p, hsa-miR-23b-5p, hsa-miR-539-5p, hsa-miR-363-5p, hsa-miR-570-5p, hsa-miR-3622b-3p, hsa-miR-367-3p, hsa-miR-3670, hsa-miR-4420, hsa-miR-548aa, hsa-miR-449b-5p, hsa-miR-4999-5p, hsa-miR-4428, hsa-miR-484, hsa-miR-7977, hsa-miR-130b-5p,
hsa-miR-4694-3p, hsa-miR-6743-3p, hsa-miR-1273h-5p, hsa-miR-6746-5p, hsa-miR-30a-5p, hsa-miR-6892-3p, hsa-miR-665, hsa-miR-448, hsa-miR-6727-3p, hsa-miR-642b-3p, hsa-miR-1179, hsa-miR-5589-3p, hsa-miR-155-5p, hsa-miR-17-5p, hsa-miR-30a-3p, hsa-miR-6737-3p, hsa-miR-630, hsa-miR-514a-3p, hsa-let-7c-5p, hsa-miR-1226-5p, hsa-miR-6852-5p, hsa-miR-362-3p, hsa-miR-181b-5p, hsa-miR-8052, hsa-miR-1250-3p,
hsa-miR-32-5p, hsa-miR-185-3p, hsa-miR-466, hsa-miR-199b-5p, hsa-miR-3074-5p, hsa-miR-23c, hsa-miR-548ba, hsa-miR-891a-3p, hsa-miR-29c-3p, hsa-miR-2682-3p, hsa-miR-4728-5p, hsa-miR-4662a-5p, hsa-miR-4492, hsa-miR-98-5p, hsa-miR-1226-3p, hsa-miR-4677-5p, hsa-miR-29b-3p, hsa-miR-5008-3p, hsa-miR-365b-5p, hsa-miR-7106-5p, hsa-miR-519e-5p, hsa-miR-489-3p, hsa-miR-6840-5p, hsa-miR-525-3p, hsa-miR-425-3p,
hsa-miR-188-5p, hsa-miR-769-5p, hsa-miR-708-5p, hsa-miR-365a-3p, hsa-miR-5692a, hsa-miR-6784-5p, hsa-miR-7114-3p, hsa-miR-616-5p, hsa-miR-6799-3p, hsa-miR-652-3p, hsa-miR-4796-3p, hsa-miR-139-5p, hsa-miR-3178, hsa-miR-6516-5p, hsa-miR-3911, hsa-miR-4685-5p, hsa-miR-10a-3p, hsa-miR-6739-3p, hsa-miR-1976, hsa-miR-7113-5p, hsa-miR-1266-5p, hsa-miR-514b-5p, hsa-miR-1304-3p, hsa-miR-125b-5p, hsa-miR-6857-5p,
hsa-miR-670-5p, hsa-miR-548ap-3p, hsa-miR-627-3p, hsa-miR-210-3p, hsa-miR-4664-5p, hsa-miR-4718, hsa-miR-4786-5p, hsa-miR-455-5p, hsa-miR-499b-5p, hsa-miR-199a-5p, hsa-miR-203a-3p, hsa-miR-371a-5p, hsa-miR-513c-5p, hsa-miR-5001-5p, hsa-miR-346, hsa-miR-6504-3p, hsa-miR-1323, hsa-let-7i-5p, hsa-miR-6781-3p, hsa-miR-138-2-3p, hsa-miR-7162-3p, hsa-miR-3194-3p, hsa-miR-4529-5p, hsa-miR-670-3p, hsa-miR-6733-3p,
hsa-miR-6763-3p, hsa-miR-3924, hsa-miR-4723-3p, hsa-miR-6511a-3p, hsa-miR-526b-5p, hsa-miR-4476, hsa-let-7e-3p, hsa-miR-3689d, hsa-miR-4518, hsa-miR-23a-3p, hsa-miR-182-5p, hsa-miR-3126-5p, hsa-miR-6742-3p, hsa-miR-1206, hsa-miR-590-3p, hsa-miR-6840-3p, hsa-miR-4707-5p, hsa-miR-4753-3p, hsa-miR-133a-3p, hsa-miR-5571-5p, hsa-miR-3074-3p, hsa-miR-206, hsa-miR-130a-5p, hsa-miR-8072, hsa-miR-6741-3p,
hsa-miR-580-5p, hsa-miR-365a-5p, hsa-miR-4455, hsa-miR-4315, hsa-miR-6788-5p, hsa-miR-200c-3p, hsa-miR-6760-3p, hsa-miR-21-3p, hsa-miR-15a-3p, hsa-miR-5697, hsa-miR-21-5p, hsa-miR-4685-3p, hsa-miR-6804-3p, hsa-miR-224-3p, hsa-miR-449a, hsa-miR-6768-3p, hsa-miR-429, hsa-miR-34c-5p, hsa-miR-92b-3p, hsa-miR-4700-3p, hsa-miR-1253, hsa-miR-6838-5p, hsa-miR-4703-3p, hsa-miR-6785-3p, hsa-miR-411-5p,
hsa-miR-760, hsa-miR-6833-5p, hsa-miR-3689c, hsa-miR-6866-3p, hsa-miR-26b-5p, hsa-miR-524-3p, hsa-miR-1183, hsa-miR-4673, hsa-miR-4659a-3p, hsa-miR-509-3p, hsa-miR-1278, hsa-let-7b-5p, hsa-miR-526b-3p, hsa-miR-10b-5p, hsa-miR-3667-3p, hsa-miR-4740-3p, hsa-miR-15a-5p, hsa-miR-6883-5p, hsa-miR-455-3p, hsa-miR-215-5p, hsa-miR-659-3p, hsa-miR-377-5p, hsa-miR-1249-3p, hsa-miR-1248, hsa-miR-4680-3p,
hsa-miR-1915-3p, hsa-miR-548aq-3p, hsa-miR-4672, hsa-miR-19b-2-5p, hsa-miR-514b-3p, hsa-miR-4477a, hsa-miR-520g-3p, hsa-miR-1238-3p, hsa-miR-378j, hsa-miR-324-3p, hsa-miR-181a-5p, hsa-miR-5197-5p, hsa-miR-7107-5p, hsa-miR-6797-5p, hsa-miR-504-5p, hsa-miR-634, hsa-miR-6513-5p, hsa-miR-3180-5p, hsa-miR-3183, hsa-miR-7154-3p, hsa-miR-4742-3p, hsa-miR-4537, hsa-miR-3614-5p, hsa-miR-548o-3p, hsa-miR-7156-5p,
hsa-miR-646, hsa-miR-3173-5p, hsa-miR-532-5p, hsa-miR-149-3p, hsa-let-7f-5p, hsa-miR-6134, hsa-miR-6747-3p, hsa-miR-6778-3p, hsa-miR-3198, hsa-miR-4659b-3p, hsa-miR-3148, hsa-let-7g-5p, hsa-miR-331-3p, hsa-let-7e-5p, hsa-miR-6856-3p, hsa-miR-342-5p, hsa-miR-7110-3p, hsa-miR-4511, hsa-miR-8065, hsa-miR-149-5p, hsa-miR-28-3p, hsa-miR-23b-3p, hsa-miR-24-3p, hsa-miR-6752-3p, hsa-miR-338-3p,
hsa-miR-500a-3p, hsa-miR-663a, hsa-miR-4272, hsa-miR-196b-5p, hsa-miR-4648, hsa-miR-6783-5p, hsa-miR-6868-3p, hsa-miR-4670-3p, hsa-miR-3122, hsa-miR-4470, hsa-miR-224-5p, hsa-miR-6839-5p, hsa-miR-454-5p, hsa-miR-3622a-3p, hsa-miR-181b-2-3p, hsa-miR-6867-5p, hsa-miR-548ah-5p, hsa-miR-545-3p, hsa-miR-4668-5p, hsa-miR-6832-3p, hsa-miR-938, hsa-miR-4665-3p, hsa-miR-3929, hsa-miR-3650, hsa-miR-24-2-5p,
hsa-miR-6765-3p, hsa-miR-105-5p, hsa-miR-34b-5p, hsa-miR-329-3p, hsa-miR-3674, hsa-miR-593-5p
